GO term: regulation of RNA splicing
Species: Canis lupus familiaris
Database: Gene Ontology annotations
Description: Any process that modulates the frequency, rate or extent of RNA splicing, the process of removing sections of the primary RNA transcript to remove sequences not present in the mature form of the RNA and joining the remaining sections to form the mature form of the RNA.
Identifier: GO:0043484
Parent terms: is a regulation of gene expression; is a regulation of primary metabolic process
Regulates: regulates RNA splicing
Child terms with annotated genes: negative regulation of RNA splicing (16); positive regulation of RNA splicing (19); regulation of mRNA splicing, via spliceosome (74)
Aspect: biological process
Evidence codes: IBA biological aspect of ancestor; IEA electronic annotation

Genes annotated directly: involved in, IBA (13):
- A0A8I3S0F2
- GRSF1 (G-rich RNA sequence binding factor 1)
- HNRNPH2 (heterogeneous nuclear ribonucleoprotein H2)
- HNRNPH3 (heterogeneous nuclear ribonucleoprotein H3)
- HNRNPL (heterogeneous nuclear ribonucleoprotein L)
- HNRNPLL (heterogeneous nuclear ribonucleoprotein L like)
- PTBP1 (polypyrimidine tract binding protein 1)
- PTBP2 (polypyrimidine tract binding protein 2)
- PTBP3 (polypyrimidine tract binding protein 3)
- RBM12 (RNA binding motif protein 12)
- RBM12B (RNA binding motif protein 12B)
- RBM20 (RNA binding motif protein 20)
- ZNF638 (zinc finger protein 638)

Genes annotated directly: involved in, IEA (23):
A0A8I3PJM3, A0A8I3PP45, AFF2, BRDT, CCAR2, CCNL1, CCNL2, FAM50A, FASTK, ILDR1, KHDRBS1, MBNL1, MBNL2, MBNL3, METTL4, MYOD1, RBFOX2, RBFOX3, RBM24, RBM38, SNRNP70, SON, ZNF326

Genes annotated directly: involved in, IBA; IEA (13):
- AHNAK (AHNAK nucleoprotein)
- AKAP17A (A-kinase anchoring protein 17A)
- CLK1 (CDC like kinase 1)
- CLK2 (CDC like kinase 2)
- CLK3 (CDC like kinase 3)
- CLK4 (CDC like kinase 4)
- ESRP1 (epithelial splicing regulatory protein 1)
- ESRP2 (epithelial splicing regulatory protein 2)
- HNRNPF (heterogeneous nuclear ribonucleoprotein F)
- HNRNPH1 (heterogeneous nuclear ribonucleoprotein H1)
- PRX (periaxin)
- SRRM4 (serine/arginine repetitive matrix 4)
- ZC3H10 (zinc finger CCCH-type containing 10)

Further genes annotated to more specific terms (75):
NUP98 A0A8I3Q3B3 NOVA1 CDK11 SRSF10 SLC38A2 TMBIM6 A0A8I3NY26 RBM15B DYRK1A RPS13 A0A8I3Q4U9 SAP30BP LOC607384 ZBTB7A QKI CELF6 RBM4B SRRM1 NSRP1 RBM39 SRSF3 SRSF4 RBM22 NCBP1
CELF1 CELF3 JMJD6 ANGEL2 DDX5 TIA1 RBM15 HABP4 YTHDC1 ERN1 LARP7 SETX RBM11 RBM23 RBM25 TIAL1 SMNDC1 SF3A1 KHDRBS3 SF3B4 PRDX6 RBM8A NOVA2 SRSF6 RBM7
RBM5 RPS6KB1 U2AF2 PUF60 CELF5 FAM120A RBFOX1 SRSF9 DDX17 PCBP4 C1QBP DAZAP1 WTAP A0A8I3Q5U1 SF1 KHDRBS2 SRSF7 THUMPD2 SRSF5 A0A8I3MQ85 METTL16 THRAP3 ZPR1 RBM14 CELF4
